# RNA catabolic process

Organism: Nakaseomyces glabratus CBS 138
Source: Gene Ontology annotations
Aspect: biological process
Evidence codes: IEA electronic annotation

The chemical reactions and pathways resulting in the breakdown of RNA, ribonucleic acid, one of the two main type of nucleic acid, consisting of a long, unbranched macromolecule formed from ribonucleotides joined in 3',5'-phosphodiester linkage.

Genes annotated directly: acts upstream of or within, IEA (7):
CAGL0C02563g CAGL0G10087g CAGL0H04411g CAGL0J04246g CAGL0J04928g CAGL0J10208g SUV3

Further genes annotated to more specific terms (28):
CAGL0B04675g, CAGL0C01925g, CAGL0D04312g, CAGL0D06182g, CAGL0E02585g, CAGL0G03465g, CAGL0G09317g, CAGL0H03949g, CAGL0J02200g, CAGL0J03388g, CAGL0J09460g, CAGL0K01309g, CAGL0L02277g, CAGL0L04004g, CAGL0L05544g, CAGL0L10120g, CAGL0L11198g, CAGL0L11792g, CAGL0M03553g, CAGL0M03751g, CAGL0M05159g, CNB1, CRZ1, DSS1, EPA14a,
EPA14b, IRE1, SLT2

Identifier: GO:0006401
Synonyms: RNA breakdown; RNA catabolism; RNA degradation
Parent terms: is a RNA metabolic process; is a nucleic acid catabolic process
Child terms with annotated genes: mitochondrial RNA catabolic process (1); mRNA catabolic process (24); tRNA decay (1); DNA replication, removal of RNA primer (1); polyadenylation-dependent RNA catabolic process (3); RNA surveillance (10)
